Organism: Mus musculus
Source: CellMarker 2.0
Tissue: Ovary
Condition: normal

Marker genes (3):
- Foxl2 (forkhead box L2): experiment (PMID 25158167)
- Lgr5 (leucine rich repeat containing G protein coupled receptor 5): experiment (PMID 25158167)
- Nr2f2 (nuclear receptor subfamily 2, group F, member 2): experiment (PMID 25158167)

Cell type: Ovarian somatic cell, Ovary
Cell Ontology: CL:0002371
Papers: Marker genes identify three somatic cell types in the fetal mouse ovary. Developmental biology 2014 (PMID 25158167)
